Organism: Homo sapiens
Source: ChEA3 tissue library, prostate
Content: genes co-expressed with the factor in samples of this tissue

Co-expressed genes (300):
KIF23, WDHD1, SHCBP1, TIPIN, MELK, ERI1, CDCA2, NEIL3, NCAPG, EXO1, SMC2, RRM2, SENP1, KIF18A, RWDD2B, PARP2, E2F8, CPSF3, WDR76, RAD1, VKORC1L1, CDC6, PA2G4, MCM10, OGFOD1,
CEP55, ZFR, CHEK1, TRIP13, RNASEH1, RFWD3, PRIM1, SPDL1, FBXO5, TYMS, CCT5, TOP2A, AATF, KIF4A, FBXO45, POLD3, CDC123, KIF11, NLN, RBL1, PSMG1, GTSE1, NDC80, RACGAP1, ARHGAP11A,
SKA1, BLM, FAM24B, RMI2, SNAP29, TMEM245, SKA2, ECT2, MIS18A, ZNF280A, DIAPH3, RPP30, MTFR2, QNG1, AURKA, TMEM209, MCUR1, CKAP2, FADS1, NUP88, TPGS2, DDIAS, C9orf40, CCNA2, DTL,
TPX2, CEP20, ARHGEF39, TARS1, KIF24, KIF20B, GARS1, MASTL, PLK4, RP11-564D11.3, CTBP2P6, TSR1, RUMY3, LYAR, COIL, TRIM59, PPP2R3C, BAG5, G2E3, ZFP91, PRC1, EIF2S2, CCT6A, NIP7, BUB1B,
KPNA2, BAZ1B, CPSF2, KPNB1, TPM3, CKAP2L, PDCD2L, SLBP, C5orf22, SNX6, LHX2, HAUS6, THAP10, BIRC5, GTPBP4, CUZD1, PRPF4, NUP155, ANLN, WDR36, TAF5, SNW1, CISD1, NCAPG2, ULBP1,
NETO2, CIP2A, RFC2, TENT4B, ALKBH8, FXN, NUSAP1, CDCA5, C18orf54, VRK1, CEP78, CDC45, ARHGAP19, HASPIN, MTMR12, GTF2H3, MRPS30, NIPA2, MED1, KIF2A, FANCI, PSMD12, F8A1, PET117, NABP2,
GMPS, ESPL1, SGO1, MCM6, CENPO, DEK, TACC3, RAD51, ARL13B, EIF3A, MCU, KRT18P41, ESCO2, NOL7, TICRR, EPRS1, CYCSP6, RIMOC1, CKLF-CMTM1, ZNF689, RAD51AP1, MRM2, SGO2, MAP7D3, HMMR,
DBR1, HYLS1, DSN1, PRTFDC1, ABCE1, RFC4, GRPEL1, NPM1, CCNB2, PSMD11, MAPKAP1, PSMC2, LRR1, CENPA, SMC4, GAS2L3, PSME3, HJURP, PSMC3IP, NUTF2, STOX1, MTPN, CBFB, CENPE, SPAG5,
BRCA1, SLF1, TMX1, DUS4L, GUF1, PSMC1, DNAJC25, B4GALT6, SKP2, DBF4, PPIA, HORMAD2, EME1, CHRAC1, ZNF391, DDX46, ZNF367, AC254944.1, ANP32B, SET, SUPT16H, FEN1, TUBB, ORAI1, ERLIN1,
ANP32E, ASF1A, PPM1G, CHRNA5, ACOT13, CCDC59, ZW10, SF3B2, RP11-88I21.1, MKI67, PPAT, B4GALNT1, MTHFD2, BRDT, DNAJC21, HSPA4, NUDT5, SRP54, SCML2, MFAP1, UCK2, COX10, SMNDC1, CARNMT1, FAM86JP,
EXOSC9, RPRD1A, LAPTM4B, FANCA, ABCF2, MAK16, MYBL1, ZFP1, WDR43, RRM1, RP11-208G20.2, RFC1, CARMIL1, CTCF, BUB1, QRSL1, CDC25A, IDE, MIS12, RP11-603J24.9, RFC5, TOPBP1, PSAT1, EMC8, ZNF271P,
SMC3, IPO11, UBQLN1, CLSPN, ADD2, KIAA1586, MARCHF4, KIF20A, NUCLEOLIN, RP11-73M18.2, KIF14, BRIX1, RPP38, HELLS, TMEM97, TRIM37, CKAP5, CSNK2A1, DONSON, RARS1, CRIPTOP2, DHFR, NCAPH, ILF2, TSLIG3A

Transcription factor: ZNF280B (zinc finger protein 280B)
